Hyperpotassemia and Hypertension, Familial
Homo sapiens, DisGeNET, curated associations

UMLS: C2713447
Class: Disease or Syndrome

Associated genes (10):
- GNAS (GNAS complex locus): score 0.30; CTD; 0 papers
- NR3C2 (nuclear receptor subfamily 3 group C member 2): score 0.30; CTD; 0 papers
- SCNN1A (sodium channel epithelial 1 subunit alpha): score 0.30; CTD; 1 papers
- SCNN1B (sodium channel epithelial 1 subunit beta): score 0.30; CTD; 0 papers
- SCNN1G (sodium channel epithelial 1 subunit gamma): score 0.30; CTD; 1 papers
- STX16 (syntaxin 16): score 0.30; CTD; 0 papers
- KLHL3 (kelch like family member 3): score 0.30; CTD; 1 papers
- WNK1 (WNK lysine deficient protein kinase 1): score 0.30; CTD; 1 papers
- WNK4 (WNK lysine deficient protein kinase 4): score 0.30; CTD; 1 papers
- GNAS-AS1 (GNAS antisense RNA 1): score 0.30; CTD; 0 papers
